Gene set: Decreased Vocalization MP:0020351
Species: Mus musculus
Database: Enrichr library MGI Mammalian Phenotype Level 4 2024
Set type: genes associated with a phenotype
Resource: http://www.informatics.jax.org/

Genes (43):
Sh3rf2, Nlgn3, Slc6a4, Hnrnpu, Dyrk1a, Elp2, Mkks, Chrm5, Foxp2, Plp1, Cacna1c, Celf6, Tacr1, Oxtr, Tbr1, Shank3, Iqsec2, Nsf, Cntnap2, Tcf20, Tcf4, Tor1a, Lbr, Lrfn2, Dlg4,
Nexmif, Ndufs4, Arhgap32, Gnb1, Grin1, Taok1, Gch1, Ank2, Gskip, Akr1c6, Prex1, Slc9a9, Cttnbp2, Ube3b, Tbx1, Shank2, Fmr1, Dlgap4
